Organism: Homo sapiens
Source: Orphanet rare diseases and associated genes

Associated genes (1):
- SALL4 (spalt like transcription factor 4): disease-causing germline mutation(s), PMID:17256792

Disease: IVIC syndrome
IVIC syndrome is a very rare genetic malformation syndrome characterized by upper limb anomalies (radial ray defects, carpal bone fusion), extraocular motor disturbances, and congenital bilateral non-progressive mixed hearing loss.
Identifier: ORPHA:2307
Parent terms: is a Syndrome with limb reduction defects; is a Syndromic genetic disorder with strabismus; is a Genetic syndrome with limb reduction defects; is a Syndromic disorder with strabismus
